# L-glutamine transport

Organism: Sus scrofa
Source: Gene Ontology annotations
Aspect: biological process
Evidence codes: IBA biological aspect of ancestor; IEA electronic annotation

The directed movement of glutamine, 2-amino-4-carbamoylbutanoic acid, into, out of or within a cell, or between cells, by means of some agent such as a transporter or pore.

Genes annotated directly (8):
- SLC38A6 (solute carrier family 38 member 6): involved in, IBA
- SLC38A9 (solute carrier family 38 member 9): involved in, IEA
- SLC1A5 (solute carrier family 1 member 5): involved in, IEA
- SLC38A5 (solute carrier family 38 member 5): involved in, IBA; IEA
- SLC38A7 (solute carrier family 38 member 7): involved in, IEA
- SLC38A3 (solute carrier family 38 member 3): involved in, IBA
- SLC38A2 (solute carrier family 38 member 2): involved in, IBA; IEA
- SLC38A1 (solute carrier family 38 member 1): involved in, IBA

Identifier: GO:0006868
Parent terms: is a neutral amino acid transport; is a L-amino acid transport
Child terms with annotated genes: L-glutamine import across plasma membrane (1)
